# Polyneuropathy, Motor

Organism: Homo sapiens
Source: DisGeNET, all sources
Class: Disease or Syndrome

Score 0.3 or more (3):
EPO, SCP2, PNPLA6

Score 0.1 to 0.3 (24):
CHAT, COL13A1, GARS1, HINT1, MYO9A, PPOX, ALDH18A1, SLC18A3, SLC25A1, SNAP25, VAMP1, CTDP1, SLC12A6, SCO2, TFG, ARL6IP1, AGTPBP1, BSCL2, TRPV4, SLC5A7, REEP1, SPG11, SYT2, AGRN

Score below 0.1, mostly text-mined (5):
- TTR (transthyretin)
- IGHMBP2 (immunoglobulin mu DNA binding protein 2)
- PMP22 (peripheral myelin protein 22)
- POMC (proopiomelanocortin)
- WDHD1 (WD repeat and HMG-box DNA binding protein 1)

UMLS: C0271683
